Organism: Homo sapiens
Source: Harmonizome dataset GO Biological Process Annotations 2025
Set type: biological process
Association: gene-biological process associations from curated gene annotations
Measurement: association by literature curation

Genes (11):
CTLA4, ATM, CD300A, TNFRSF21, IL10, MNDA, CDKN2A, TYROBP, TNFRSF13B, RC3H1, FCGR2B

Gene list: negative regulation of B cell proliferation
Any process that stops, prevents or reduces the rate or extent of B cell proliferation. (Gene Ontology, GO_0030889)
Link: http://amigo.geneontology.org/amigo/term/GO:0030889
